polydactyly
Danio rerio, Alliance of Genome Resources disease annotations

A physical disorder that is characterized by the presence of more than five fingers per hand or five toes per foot.

Identifier: DOID:1148
Synonyms: hyperdactyly; polydactylia; polydactylias; polydactylies; polydactylism
Parent terms: is a physical disorder; is a Congenital Limb Deformities
Child terms with annotated genes: asphyxiating thoracic dystrophy (21); hydrolethalus syndrome (2); Desbuquois dysplasia (3); Meckel syndrome 4 (1); Meckel syndrome 13 (2); Culler-Jones syndrome (2); holoprosencephaly 9 (2); McKusick-Kaufman syndrome (1); hypoplastic or aplastic tibia with polydactyly (3); syndactyly type 4 (3); Postaxial Polydactyly (2); Preaxial Polydactyly (7); Pallister-Hall syndrome (3)
Evidence codes: IEA electronic annotation

Associated genes (7):
- cibar1 (CBY1 interacting BAR domain containing 1): implicated via orthology, IEA based on Cibar1 (Mmu)
- gli3 (GLI family zinc finger 3): implicated via orthology, IEA based on GLI3 (Hsa)
- map3k20a (mitogen-activated protein kinase kinase kinase 20a): implicated via orthology, IEA based on MAP3K20 (Hsa)
- max (myc associated factor X): implicated via orthology, IEA based on MAX (Hsa)
- shha (sonic hedgehog signaling molecule a): implicated via orthology, IEA based on SHH (Hsa)
- shhb (sonic hedgehog signaling molecule b): implicated via orthology, IEA based on SHH (Hsa)
- zbtb16a (zinc finger and BTB domain containing 16a): implicated via orthology, IEA based on Zbtb16 (Rno)

Further genes annotated to more specific terms (36):
- cant1a (calcium activated nucleotidase 1a)
- cant1b (calcium activated nucleotidase 1b)
- cep120 (centrosomal protein 120)
- cep290 (centrosomal protein 290)
- dync2h1 (dynein cytoplasmic 2 heavy chain 1)
- dync2i1 (dynein 2 intermediate chain 1)
- dync2i2 (dynein 2 intermediate chain 2)
- dync2li1 (dynein, cytoplasmic 2, light intermediate chain 1)
- dynlt2b (dynein light chain Tctex-type 2B)
- fgf4 (fibroblast growth factor 4)
- gli1 (GLI family zinc finger 1)
- gli2a (GLI family zinc finger 2a)
- gli2b (GLI family zinc finger 2b)
- hoxa13a (homeobox A13a)
- hoxa13b (homeobox A13b)
- hyls1 (HYLS1 centriolar and ciliogenesis associated)
- ift140 (intraflagellar transport 140 homolog (Chlamydomonas))
- ift172 (intraflagellar transport 172)
- ift52 (intraflagellar transport 52 homolog (Chlamydomonas))
- ift80 (intraflagellar transport 80 homolog (Chlamydomonas))
- ift81 (intraflagellar transport 81 homolog)
- intu (inturned planar cell polarity protein)
- kif7 (kinesin family member 7)
- lmbr1 (limb development membrane protein 1)
- mkks (MKKS centrosomal shuttling protein)
- nek1 (NIMA-related kinase 1)
- si:ch211-185a18.2 (si:ch211-185a18.2)
- si:dkey-243i1.1 (si:dkey-243i1.1)
- smarcad1a (SNF2 related chromatin remodeling ATPase with DExD box 1a)
- smarcad1b (SNF2 related chromatin remodeling ATPase with DExD box 1b)
- tmem107 (transmembrane protein 107)
- tmem107l (transmembrane protein 107 like)
- ttc21b (tetratricopeptide repeat domain 21B)
- wdr19 (WD repeat domain 19)
- wdr35 (WD repeat domain 35)
- xylt1 (xylosyltransferase I)
